Organism: Dictyostelium discoideum
Source: Gene Ontology annotations
Aspect: biological process
Evidence codes: IMP mutant phenotype

Genes annotated directly (1):
- kif12 (kinesin family member 12): acts upstream of or within, IMP PMID:15546981

Further genes annotated to more specific terms (8):
- chcA (clathrin heavy chain)
- DDB_G0267588 (hypothetical protein)
- DDB_G0289033 (growth-arrest-specific protein 2 domain-containing protein)
- gapA (IQGAP-related protein)
- lvsA (BEACH domain-containing protein)
- mhcA (myosin II heavy chain)
- racE (Rho GTPase)
- rgaA (IQGAP-related protein)

GO term: assembly of actomyosin apparatus involved in cytokinesis
The assembly and arrangement of an apparatus composed of actin, myosin, and associated proteins that will function in cytokinesis.
Identifier: GO:0000912
Synonyms: actomyosin apparatus assembly involved in cytokinesis; cytokinesis, formation of actomyosin apparatus
Parent terms: is a cellular component assembly; is a cytokinetic process; part of cytoskeleton-dependent cytokinesis
Child terms with annotated genes: actomyosin contractile ring assembly (8); assembly of actomyosin apparatus involved in mitotic cytokinesis (3)
